# phosphatidylserine acyl-chain remodeling

Organism: Mus musculus
Source: Gene Ontology annotations
Aspect: biological process
Evidence codes: IEA electronic annotation; IMP mutant phenotype; ISO sequence orthology; ISS sequence or structural similarity

Remodeling the acyl chains of phosphatidylserine, through sequential deacylation and re-acylation reactions, to generate phosphatidylserine containing different types of fatty acid acyl chains.

Genes annotated directly (1):
- Lpcat3 (lysophosphatidylcholine acyltransferase 3): involved in, IMP PMID:18287005; ISS; IEA; ISO

Genes annotated directly: involved in, ISS; IEA; ISO (4):
- Lpcat4 (lysophosphatidylcholine acyltransferase 4)
- Mboat1 (membrane bound O-acyltransferase domain containing 1)
- Mboat2 (membrane bound O-acyltransferase domain containing 2)
- Pla2g2f (phospholipase A2, group IIF)

Identifier: GO:0036150
Synonyms: phosphatidyl-L-serine acyl-chain remodeling; phosphatidylserine acyl-chain remodelling
Parent terms: is a phosphatidylserine metabolic process
